Set: lipid particle organization (GO:0034389)
Species: Drosophila melanogaster
Database: FlyEnrichr library GO Biological Process 2018
Set type: genes annotated to a Gene Ontology biological process

Genes (12):
- CG9008 (uncharacterized protein)
- eca (eclair)
- Erk7 (Extracellularly regulated kinase 7)
- Fitm (Fat storage inducing transmembrane protein)
- Lsd-1 (Lipid storage droplet-1)
- Marf (Mitochondrial assembly regulatory factor)
- Ost48 (Oligosaccharyltransferase 48kD subunit)
- Pkc98E (Protein C kinase 98E)
- Rab18 (Rab18)
- Rab3GAP1 (RAB3 GTPase activating protein subunit 1)
- Seipin (seipin)
- sturkopf (sturkopf)
